Gene list: Post-transcriptional Gene Silencing (GO:0016441)
Species: Homo sapiens
Database: Enrichr library GO Biological Process 2026
Set type: genes annotated to a Gene Ontology biological process
Resource: http://www.geneontology.org/

Genes (21):
- AGO1 (argonaute RISC component 1)
- AGO2 (argonaute RISC catalytic component 2)
- AGO3 (argonaute RISC catalytic component 3)
- AGO4 (argonaute RISC component 4)
- CELF1 (CUGBP Elav-like family member 1)
- DICER1 (dicer 1, ribonuclease III)
- ELOB (elongin B)
- ELOC (elongin C)
- ENDOU (endonuclease, poly(U) specific)
- GIGYF2 (GRB10 interacting GYF protein 2)
- HELZ (helicase with zinc finger)
- HELZ2 (helicase with zinc finger 2)
- MOV10 (Mov10 RNA helicase)
- MOV10L1 (Mov10 like RNA helicase 1)
- NCBP1 (nuclear cap binding protein subunit 1)
- NCBP2 (nuclear cap binding protein subunit 2)
- NCBP3 (nuclear cap binding subunit 3)
- PUM1 (pumilio RNA binding family member 1)
- TSN (translin)
- TSNAX (translin associated factor X)
- ZSWIM8 (zinc finger SWIM-type containing 8)
